HMDB Metabolites
Homo sapiens, Enrichr library Enrichr Libraries Most Popular Genes

Set type: genes that appear most often in gene set libraries or data types
Resource: http://amp.pharm.mssm.edu/Enrichr

Genes (105):
PRKCD, CDS2, PLCD4, CLC, LYPLA2, ATP11C, ATP10D, PLCH2, PLA2G4A, PRKCI, CDIPT, CDS1, SGMS1, DGKK, NAPEPLD, PLCE1, PLA2G2A, ATP8A2, PLCB3, PLCG2, PLD5, CHPT1, PLA2G15, PRKCH, DGKB,
PLCL1, PLSCR4, DGKA, DGKH, PLA2G5, ATP10A, SELENOI, PLA2G12A, PLSCR5, PLCB2, PLSCR2, LYPLA1, PRKD2, PLD3, PLTP, DGAT2L7P, PLA2G2E, PLA2G12B, PGS1, PLSCR1, ATP8B3, PLCB1, PEBP1, DGKI, DGAT2L6,
PLD1, PRKCZ, ATP11B, ABHD4, ATP10B, LPCAT3, ATP8B2, MOGAT1, PISD, PRKD3, ATP8B1, PLA2G3, ATP8A1, PRKCB, PLCG1, ATP11A, PLSCR3, PLCD3, DAGLA, DGKE, LCAT, ATP9A, LPCAT2, AWAT2, DGKQ,
PLD2, DAGLB, PLA2G4B, PLA2G2F, PLCB4, DGAT2, PLA2G1B, PLCL2, LRAT, PRKD1, PCTP, PRKCG, PLA2G6, PLA2G10, PRKCE, DGKG, DGKZ, PEMT, PLCD1, PRKCQ, PLA2G2D, AWAT1, MOGAT2, LPCAT1, MOGAT3,
PLD4, CEPT1, PRKCA, ATP8B4, DGKD
